# LEUKOCYTE DISEASE

Organism: Homo sapiens
Source: Enrichr library Jensen DISEASES Curated 2025
Set type: genes associated with a disease
Resource: http://diseases.jensenlab.org/

Genes (24):
- ASXL1 (ASXL transcriptional regulator 1)
- RUNX1 (RUNX family transcription factor 1)
- GFI1 (growth factor independent 1 transcriptional repressor)
- TET2 (tet methylcytosine dioxygenase 2)
- BRAF (B-Raf proto-oncogene, serine/threonine kinase)
- WAS (WASP actin nucleation promoting factor)
- FGFR3 (fibroblast growth factor receptor 3)
- CSF3R (colony stimulating factor 3 receptor)
- CCND1 (cyclin D1)
- G6PC3 (glucose-6-phosphatase catalytic subunit 3)
- MAF (MAF bZIP transcription factor)
- VPS45 (vacuolar protein sorting 45 homolog)
- ELANE (elastase, neutrophil expressed)
- PWWP3A (PWWP domain containing 3A, DNA repair factor)
- LIG4 (DNA ligase 4)
- SRSF2 (serine and arginine rich splicing factor 2)
- KIT (KIT proto-oncogene, receptor tyrosine kinase)
- TCIRG1 (T cell immune regulator 1, ATPase H+ transporting V0 subunit a3)
- JAGN1 (jagunal vesicle mediated transporter 1)
- HAX1 (HCLS1 associated protein X-1)
- IRF4 (interferon regulatory factor 4)
- AAMP (angio associated migratory cell protein)
- DNMT3A (DNA methyltransferase 3 alpha)
- FCRL4 (Fc receptor like 4)
